Organism: Homo sapiens
Source: Harmonizome dataset Pathway Commons Protein-Protein Interactions
Set type: interacting protein
Association: protein-protein associations from low-throughput or high-throughput protein-protein interaction data
Measurement: association by data aggregation

Genes (11):
- KDR (kinase insert domain receptor)
- HNF4A (hepatocyte nuclear factor 4 alpha)
- GRB2 (growth factor receptor bound protein 2)
- SOS1 (SOS Ras/Rac guanine nucleotide exchange factor 1)
- PIK3CA (phosphatidylinositol-4,5-bisphosphate 3-kinase catalytic subunit alpha)
- ITGA9 (integrin subunit alpha 9)
- ITGB1 (integrin subunit beta 1)
- SHC1 (SHC adaptor protein 1)
- PIK3R1 (phosphoinositide-3-kinase regulatory subunit 1)
- FLT4 (fms related receptor tyrosine kinase 4)
- MAP2K4 (mitogen-activated protein kinase kinase 4)

Gene list: FIGF
c-fos induced growth factor (vascular endothelial growth factor D). The protein encoded by this gene is a member of the platelet-derived growth factor/vascular endothelial growth factor (PDGF/VEGF) family and is active in angiogenesis, lymphangiogenesis, and endothelial cell growth. This secreted protein undergoes a complex proteolytic maturation, generating multiple processed forms which bind and activate VEGFR-2 and VEGFR-3 receptors. This protein is structurally and functionally similar to vascular endothelial growth factor C. Read-through transcription has been observed between this locus and the upstream PIR (GeneID 8544) locus. [provided by RefSeq, Feb 2011] (NCBI Entrez Gene Database, 2277)
Link: http://www.ncbi.nlm.nih.gov/gene/2277
